microRNA set: nuclear polyadenylation-dependent tRNA catabolic process (GO:0071038)
Species: Homo sapiens
Database: miEAA, GO Annotations indirect mature

microRNAs (148):
hsa-miR-30c-2-3p hsa-miR-766-3p hsa-miR-30b-3p hsa-miR-96-5p hsa-miR-6791-3p hsa-miR-6883-5p hsa-miR-4638-5p hsa-miR-222-3p hsa-miR-7705 hsa-miR-1238-5p hsa-miR-1207-5p hsa-miR-3929 hsa-miR-6788-5p hsa-miR-4433a-3p hsa-miR-372-5p hsa-miR-10a-5p hsa-miR-6742-3p hsa-miR-6890-3p hsa-miR-219b-3p hsa-miR-6767-3p hsa-miR-155-5p hsa-miR-383-3p hsa-miR-24-3p hsa-miR-661 hsa-miR-515-5p
hsa-miR-30a-5p hsa-miR-6516-5p hsa-miR-136-5p hsa-miR-6849-3p hsa-miR-4320 hsa-miR-3174 hsa-miR-371a-5p hsa-miR-4649-3p hsa-miR-6499-3p hsa-miR-5586-3p hsa-miR-1307-3p hsa-miR-1304-3p hsa-miR-6780a-5p hsa-miR-182-5p hsa-miR-5690 hsa-miR-939-3p hsa-miR-890 hsa-miR-665 hsa-miR-7-5p hsa-miR-193b-3p hsa-miR-3611 hsa-miR-7160-5p hsa-miR-1273h-5p hsa-miR-4701-3p hsa-miR-4745-5p
hsa-miR-613 hsa-miR-1271-5p hsa-miR-6787-3p hsa-miR-6771-5p hsa-miR-6512-3p hsa-miR-4786-5p hsa-miR-1285-3p hsa-miR-616-5p hsa-miR-214-5p hsa-miR-4284 hsa-miR-508-5p hsa-miR-4645-3p hsa-miR-4312 hsa-miR-6785-5p hsa-miR-891a-3p hsa-miR-7106-5p hsa-miR-1262 hsa-miR-4421 hsa-miR-6720-5p hsa-miR-4725-5p hsa-miR-6799-5p hsa-miR-4478 hsa-miR-4485-5p hsa-miR-6077 hsa-miR-206
hsa-miR-1827 hsa-miR-6741-3p hsa-miR-373-5p hsa-miR-4437 hsa-miR-6736-5p hsa-miR-3187-5p hsa-miR-6514-3p hsa-miR-485-5p hsa-miR-4537 hsa-miR-4736 hsa-miR-3188 hsa-miR-3190-3p hsa-miR-542-3p hsa-miR-4481 hsa-miR-5699-3p hsa-miR-6128 hsa-miR-4797-5p hsa-miR-7150 hsa-miR-455-3p hsa-miR-5189-5p hsa-miR-149-3p hsa-miR-6746-5p hsa-miR-541-5p hsa-miR-378g hsa-miR-382-5p
hsa-miR-7151-3p hsa-miR-1271-3p hsa-miR-6884-5p hsa-miR-550a-3-5p hsa-miR-1276 hsa-miR-1-3p hsa-miR-1910-3p hsa-miR-4772-3p hsa-miR-564 hsa-miR-6511a-5p hsa-miR-196a-3p hsa-miR-887-5p hsa-miR-4758-5p hsa-miR-302f hsa-miR-4674 hsa-miR-612 hsa-miR-3689a-3p hsa-miR-1257 hsa-miR-365a-3p hsa-miR-550a-5p hsa-miR-4252 hsa-miR-6070 hsa-miR-4695-3p hsa-miR-5693 hsa-miR-759
hsa-miR-484 hsa-miR-339-5p hsa-miR-10b-5p hsa-miR-371b-5p hsa-miR-7977 hsa-miR-3689c hsa-miR-3689b-3p hsa-miR-194-3p hsa-miR-1281 hsa-miR-4763-3p hsa-miR-30a-3p hsa-miR-4768-3p hsa-miR-6860 hsa-miR-519e-5p hsa-miR-6811-3p hsa-miR-30c-1-3p hsa-miR-6776-5p hsa-miR-6829-3p hsa-miR-4480 hsa-miR-6779-5p hsa-miR-5193 hsa-miR-4728-5p hsa-miR-769-5p
